fibronectin binding
Canis lupus familiaris, Gene Ontology annotations

Binding to a fibronectin, a group of related adhesive glycoproteins of high molecular weight found on the surface of animal cells, connective tissue matrices, and in extracellular fluids.

Identifier: GO:0001968
Parent terms: is a protein binding
Aspect: molecular function
Evidence codes: IBA biological aspect of ancestor; IEA electronic annotation; IPI physical interaction; ISS sequence or structural similarity

Genes annotated directly (2):
- SFRP2 (secreted frizzled related protein 2): enables, IPI with UniProtKB:Q28275 PMID:14709558
- VEGFA (vascular endothelial growth factor A): enables, ISS

Genes annotated directly: enables, IEA (15):
CTSS, THBS1, FBLN1, MFAP2, PLEKHA2, EPHA1, ITGAV, TNFAIP6, LRRC15, MYOC, FSTL3, CCDC80, IGFBP5, SSC5D, CTSK

Genes annotated directly: enables, IBA; IEA (4):
ITGB3, ITGB1, IGFBP6, IGFBP3
